Gene list: hsa-miR-767-3p
Species: Homo sapiens
Database: Harmonizome dataset TargetScan Predicted Nonconserved microRNA Targets
Link: http://www.targetscan.org/cgi-bin/targetscan/vert_70/targetscan.cgi?mirg=hsa-miR-767-3p
Set type: microRNA
Association: target gene-microRNA associations predicted using nonconserved miRNA seed sequences
Measurement: association by computational motif search

Genes (441):
PFKP, TRIM23, PRXL2B, TMPRSS15, ADI1, UPF3A, MTHFD2, PPP4R4, TMEM170A, JTB, ZFP64, EXT1, SCRN3, UGT2B17, SEC14L4, SSC5D, MAN2A2, CT55, ZNF226, CAV2, MTOR, DCP1A, DONSON, OPTN, PRICKLE1,
ANKFY1, GJB2, CINP, CPEB3, SIRPB1, DDN, WASHC1, MIR9-1HG, ATL3, LRTOMT, ARFGEF1, STXBP4, BMX, TIGIT, SMC2, ADORA3, ASCL4, TUBAL3, ME1, CLMN, ZNF568, KDELR3, SELENOI, AKT3, DDX18,
USP25, EGFR, TRDN, TRAF1, GTF3C3, ABHD10, CD2AP, TRMT1L, NANOS1, ZNF561-AS1, STX16, FHDC1, GCC1, LRBA, NCKAP1L, HTR6, KIAA1549L, RABL2A, THRAP3, AJAP1, METTL23, PRMT3, LSM11, MS4A7, API5,
GBP1, ATP10A, CARD8, MYOZ1, KRT72, LMAN1, ZNHIT6, BBX, IQGAP1, FAM117B, GAGE1, PEX3, ZNF721, YIPF1, PLOD1, TXNL4B, DGLUCY, RHO, ASB2, ZNF146, PALS1, DDX17, UBE2NL, NF2, FAM204A,
ATXN7L1, TANGO6, PANK3, PRRC2C, AICDA, CHN2, SMAD3, ANPEP, ANKRD22, NLE1, ABCC5, SLC4A10, ITPRIP, RAB21, TMEM117, LSM12, DGKG, SACK1A, LOC389831, WIPI1, PCK1, CCDC12, STON1, LUC7L2, DNAJB12,
C10orf67, MAGEA1, ATP8A1, CLDN18, ZNF112, FN3KRP, BEST1, BAIAP2, BMP8B, SULT4A1, CNNM3, UBE2N, FHOD3, MAGEA5P, ARRB1, LNPK, ANKRD1, RTL10, HSPE1-MOB4, PFDN1, MOB4, DTYMK, NRG4, SMIM7, HSCB,
OSER1, SLC22A5, TBC1D22A, PLXND1, LBH, TEX264, ARHGAP23, LIF, ZBTB12, LOC100533997, RORC, ZNF865, TMEM106B, PPIF, WNT2B, CHAC1, CFAP97, LRRTM4, TRIM72, ZNF426, KLK3, TRIAP1, CCDC102B, FKBP5, C3orf62,
INSIG2, RNASEL, SYT9, SGCD, CCSER1, PDE1A, EZH1, DNAAF9, RPEL1, ARRDC1-AS1, OTUB2, ENTPD8, OAS2, HSPA5, ABCG8, CIAPIN1, EEPD1, CD300E, SAP30L, CDC42EP4, RAD21, KCNJ10, HECW1, ECM1, PACSIN2,
UNKL, RPE, TSKU, FBXO48, SPOP, ACTR8, MCOLN2, RASD2, SLC16A1, FOXI1, IVL, ATPAF1, SNRPD1, BHMT, TMEM255A, XKR4, ELP3, HSPA9, KL, NEFH, NCAPH2, FUT1, ZNF331, SDCCAG8, SEC31B,
ARHGAP25, CTXN3, PRSS27, PYGO2, SSU72, PTPRQ, MLPH, CCR9, LYPLA1, CENPO, NPFFR2, CLDN19, MAPK3, SPPL3, TAB2, MAP3K7CL, IDO2, ARVCF, ARHGAP32, LGSN, FNDC4, CCDC127, HDAC9, ABCF2, DRC4,
IGLON5, CUL3, LDLRAD2, PHF3, GLRX5, PPP1R17, RDH10, GLIS2, SHISAL1, ZMYM1, GRM8, PPA2, PFN2, TPD52L2, FTSJ3, ELF4, MRM3, HCAR3, NDST1, ELOVL6, IPO9, SELENOK, GFAP, SNCA, PDE6G,
FOXK2, STPG1, HECA, PANX2, C2orf69, FOXI2, PGAM4, TPBGL, MCMDC2, ST18, TLK1, CCDC77, ACADSB, MRPS10, IFT80, ADGRG3, PROX1, BDH2, PTPN3, CIMAP3, TBC1D15, DSE, PDHA1, CTSF, TIAM2,
ZNF516, RAP2A, TTL, CACNA1H, DOCK4, MTG1, SLC39A2, STARD3, NAT9, C20orf202, CCDC43, KCNH7, ASPHD2, DCN, ACBD7, TMEM106A, DCDC2B, PSAPL1, RFC1, CCDC120, PDE2A, DOCK10, CNGB1, IMMT, TRIB1,
RHEB, RBM19, RBM39, ANO1, ZBTB42, TMEM218, XTBD1, LEMD1, MCM6, MARCHF5, PPFIA1, NUDT12, HS6ST2, PAF1, PRAMEF4, SYNE2, BMP7, SNUPN, FHOD1, PBLD, NOM1, BPNT1, IPCEF1, MYADML2, GCGR,
AEN, NUP43, LIN28B, CDH4, ADAM8, PARP9, JMJD7, RNF13, DDX54, KRTAP4-5, GALNT7, SMYD4, PIK3R2, DAZL, HSPA12A, ADGRA1, AKAP4, ZNF680, PRAMEF11, NOX1, GPR63, PRAMEF9, REEP5, APOBEC3A, APOBEC3B,
ZNF70, C15orf62, CCNL2, ADPRS, TPRA1, HCFC2, E2F6, DLGAP2, TIMP2, FAM227A, USH2A, PPIP5K2, EYA4, WIZ, CTCFL, MRO, LSS, MORC3, YEATS2, RADX, CHMP6, NCOA4, SAMD8, ZDHHC22, KAZALD1,
KLHL41, KLHL1, LATS2, ALCAM, RUNX2, WWP1, ASF1B, STAU2, CARD17P, IFT74, RAB17, PSMC2, LYNX1, SNIP1, CHID1, SGPL1, ACE2, KAT14, YY1AP1, SELENOS, FAM13B, FUT2, TOX, ACACA, ZIK1,
NRAS, NUP210, FGFBP1, PTPN2, CCSER2, LCP1, IL36RN, ARMH4, REM2, ZNF12, SPPL2B, ZNF366, CEP126, DNAJC6, RNF152, MKNK2
